Organism: Oryza sativa
Source: Plant Cell Marker DataBase (part 3 of 4)
Tissue: root epidermis

Markers, scrna-seq evidence, continued:
LOC_Os12g02150.1, LOC_Os04g10400, LOC_Os03g11210, LOC_Os01g45750, LOC_Os10g33370, LOC_Os01g13420, LOC_Os03g60570, LOC_Os11g28480, LOC_Os06g03520, LOC_Os05g01380, LOC_Os02g49660, LOC_Os12g01390, LOC_Os04g32560, LOC_Os03g56790.1, LOC_Os04g51240, LOC_Os10g33130, LOC_Os08g40500, LOC_Os10g36260, LOC_Os03g25960, LOC_Os04g56309, LOC_Os08g33820, LOC_Os06g05910, LOC_Os10g35870, LOC_Os01g27580, LOC_Os05g33240,
LOC_Os02g26720, LOC_Os09g39910, LOC_Os08g43940.1, LOC_Os08g09180, LOC_Os04g55410, LOC_Os08g02490, LOC_Os06g36740, LOC_Os01g51220, LOC_Os02g48770, LOC_Os03g18600, LOC_Os04g33860, LOC_Os07g37240, LOC_Os01g62480, LOC_Os07g32230, LOC_Os07g27460, LOC_Os03g30570, LOC_Os08g33460.1, LOC_Os10g40710.1, LOC_Os01g63060, LOC_Os12g09620, LOC_Os04g42920, LOC_Os01g38490, LOC_Os01g08660, LOC_Os01g52180.1, LOC_Os01g56140,
LOC_Os01g73790, LOC_Os04g59480, LOC_Os05g35460.2, LOC_Os01g22352, LOC_Os01g43650, LOC_Os08g06100, LOC_Os05g41670, LOC_Os01g56890, Add-EVM00158851, LOC_Os02g03450, LOC_Os05g04500, LOC_Os11g31650, LOC_Os10g26990, LOC_Os03g10820, LOC_Os09g04800, LOC_Os01g02900.1, LOC_Os03g19600, LOC_Os07g07260, LOC_Os10g40570, LOC_Os01g59200, LOC_Os10g21910.1, LOC_Os06g07540, LOC_Os08g15322, LOC_Os05g25850, LOC_Os05g38660,
LOC_Os03g17580, LOC_Os01g59990, LOC_Os09g39500, LOC_Os01g04350, LOC_Os05g44310, LOC_Os05g01280, LOC_Os02g51770, LOC_Os08g39840, LOC_Os10g31810, LOC_Os12g06510, LOC_Os06g13600, LOC_Os04g16820, LOC_Os04g27860.1, LOC_Os03g17170, LOC_Os02g10040, LOC_Os12g13674, LOC_Os05g32320, LOC_Os03g06480, LOC_Os09g25060, LOC_Os08g37490.2, LOC_Os05g36260.2, LOC_Os07g37250, LOC_Os10g39110, LOC_Os09g20090.1, LOC_Os07g02000,
LOC_Os01g46980, LOC_Os10g42840, LOC_Os11g02240.1, LOC_Os01g66360, LOC_Os05g46500, LOC_Os05g48240, LOC_Os03g17000, LOC_Os06g49640, LOC_Os07g40890, LOC_Os04g50204, LOC_Os12g31490, LOC_Os01g37832, LOC_Os02g19629, LOC_Os03g58980, LOC_Os08g04360, LOC_Os05g01110, LOC_Os01g60870, LOC_Os08g01940, LOC_Os03g45920, LOC_Os01g41430, LOC_Os05g33040, LOC_Os06g01700, LOC_Os02g15020, LOC_Os02g33560, LOC_Os02g01960.2,
LOC_Os07g13834, LOC_Os12g10750, LOC_Os03g08500, LOC_Os05g01760, LOC_Os09g25090, LOC_Os02g32590, LOC_Os03g04545, LOC_Os02g32430, LOC_Os07g40040, LOC_Os02g53100.1, LOC_Os01g11750, LOC_Os01g68770, LOC_Os05g49880.2, LOC_Os12g03740, LOC_Os03g53860, LOC_Os02g45420, LOC_Os12g07290, LOC_Os09g32220, LOC_Os03g25270, LOC_Os01g73630, LOC_Os02g27950, LOC_Os01g72430, LOC_Os02g35720, LOC_Os02g19820, LOC_Os09g32680,
LOC_Os01g13700.1, LOC_Os10g03400, LOC_Os05g27790.1, LOC_Os01g03950, LOC_Os03g14280, LOC_Os03g45860, LOC_Os03g47550, LOC_Os03g14720, LOC_Os01g01080, LOC_Os02g15700.2, LOC_Os06g14080, LOC_Os10g30340.1, LOC_Os07g08770, LOC_Os02g52920, LOC_Os10g34795, LOC_Os03g63710, LOC_Os07g44004, LOC_Os02g56940, LOC_Os09g35910, LOC_Os12g05210, LOC_Os12g29950.1, LOC_Os08g05830, LOC_Os07g42924, LOC_Os01g57968, LOC_Os02g56680,
LOC_Os10g02240, LOC_Os06g04020, LOC_Os05g05160, LOC_Os03g50940, LOC_Os12g03470, LOC_Os03g58150.1, LOC_Os12g35670.1, LOC_Os07g06680, LOC_Os07g04810, LOC_Os07g37850, LOC_Os02g10010, LOC_Os02g39720, LOC_Os08g06470, LOC_Os07g29780, LOC_Os11g08300, LOC_Os07g10600.1, LOC_Os04g10240, LOC_Os06g45140.1, LOC_Os03g11410.1, LOC_Os07g48550, LOC_Os01g48280, LOC_Os07g02880, LOC_Os04g58580, LOC_Os02g31874, LOC_Os12g09570,
LOC_Os06g15760, LOC_Os03g55389, LOC_Os02g46473, LOC_Os10g34590, LOC_Os03g09210, LOC_Os06g43430, LOC_Os01g66280, LOC_Os03g56460, LOC_Os08g13930, LOC_Os04g53440.1, LOC_Os10g29540, LOC_Os01g66544, LOC_Os01g14510, LOC_Os04g49680, LOC_Os07g05570, LOC_Os07g29630, LOC_Os11g28470, LOC_Os05g46460, LOC_Os01g61560, LOC_Os01g07410, LOC_Os02g46930, LOC_Os09g36860.1, LOC_Os04g49980, LOC_Os02g34810, LOC_Os08g37320.1,
LOC_Os01g16950, LOC_Os03g14590, LOC_Os08g20270, LOC_Os05g03760, LOC_Os03g60260, LOC_Os05g41540, LOC_Os01g74152, LOC_Os12g37650, LOC_Os04g35790, LOC_Os07g38100, LOC_Os01g61060, LOC_Os01g46290, LOC_Os06g48860, LOC_Os06g12560, LOC_Os01g02920.2, LOC_Os02g06910, LOC_Os06g03640, LOC_Os05g13580.1, LOC_Os03g61470, LOC_Os03g60850, LOC_Os07g43730, LOC_Os07g41750, LOC_Os10g27340, LOC_Os01g51380.1, LOC_Os03g58810,
LOC_Os02g02620, LOC_Os08g13920, LOC_Os03g50160, LOC_Os03g25390, LOC_Os04g33240, LOC_Os02g52420, LOC_Os01g07960, LOC_Os10g33800, LOC_Os03g53110, LOC_Os11g09230, LOC_Os04g54360, LOC_Os05g43870, LOC_Os08g37370, LOC_Os11g02110, LOC_Os01g48500, LOC_Os01g06490, LOC_Os04g54240, LOC_Os01g70960, LOC_Os01g55770.1, LOC_Os01g69110, LOC_Os09g24540, LOC_Os05g08420, LOC_Os09g26340, LOC_Os08g04840, LOC_Os05g09704,
LOC_Os12g35610, LOC_Os12g42230.1, LOC_Os05g44930.1, LOC_Os05g18774, LOC_Os12g08830, LOC_Os08g33540, LOC_Os07g45080, LOC_Os01g10290, LOC_Os03g58730, LOC_Os02g53410, LOC_Os04g35240, LOC_Os06g37600, LOC_Os11g09640, LOC_Os01g05650, LOC_Os01g63280, LOC_Os05g03860.1, LOC_Os04g49540, LOC_Os09g25850, LOC_Os04g12720, LOC_Os05g29990, LOC_Os06g44034, LOC_Os02g32650, LOC_Os02g47440, LOC_Os05g31770, LOC_Os06g46820,
LOC_Os06g04240, LOC_Os08g33810, LOC_Os04g35380, LOC_Os01g24680, LOC_Os07g02850, LOC_Os02g02990, LOC_Os07g07990.1, LOC_Os01g06560, LOC_Os07g01370, LOC_Os07g09630.1, LOC_Os11g20790, LOC_Os02g41630.1, LOC_Os09g02170, LOC_Os03g34300, LOC_Os06g12120, LOC_Os12g08210, LOC_Os07g04530, LOC_Os02g24598, LOC_Os12g39860, LOC_Os11g15000, LOC_Os11g32650, LOC_Os06g34530.1, LOC_Os06g13860, LOC_Os08g37444, LOC_Os02g30310,
LOC_Os07g01230, LOC_Os01g03980, LOC_Os09g32810, LOC_Os04g02900, LOC_Os08g06550, LOC_Os01g73200, LOC_Os08g06200, LOC_Os08g44860, LOC_Os09g31410.1, LOC_Os07g08340, LOC_Os02g48740, LOC_Os06g12690, LOC_Os01g74320, LOC_Os03g13730, LOC_Os03g48140, LOC_Os04g58250, LOC_Os07g36600, LOC_Os01g64030, LOC_Os06g47230, LOC_Os01g52470, LOC_Os04g50790, LOC_Os10g11260, LOC_Os08g27010, LOC_Os05g39930, LOC_Os03g49270.1,
LOC_Os09g03210, LOC_Os02g10700, LOC_Os04g36750, LOC_Os02g51700, LOC_Os01g57958, LOC_Os05g05670, LOC_Os08g23110, LOC_Os05g07940, LOC_Os02g36390, LOC_Os08g05890, LOC_Os05g30920, LOC_Os01g46926, LOC_Os07g40940, LOC_Os03g57760, LOC_Os12g32240, LOC_Os02g22260, LOC_Os09g04924, LOC_Os04g30760, LOC_Os06g49480, LOC_Os01g48444, LOC_Os05g48800, LOC_Os06g07210, LOC_Os03g61340, LOC_Os07g41230.1, LOC_Os04g38410,
LOC_Os03g06420, LOC_Os01g24690, LOC_Os04g51130, LOC_Os03g05800, LOC_Os03g02030, LOC_Os08g40160, LOC_Os01g27360, LOC_Os11g42040, LOC_Os05g10210, LOC_Os03g60820, LOC_Os03g49610, LOC_Os07g39220, LOC_Os07g48160, LOC_Os02g07780, LOC_Os05g37950, LOC_Os11g18170.2, LOC_Os08g05630, LOC_Os02g02690, LOC_Os01g53810.1, LOC_Os07g39940, LOC_Os04g41870, LOC_Os01g01800, LOC_Os01g62620, LOC_Os09g24200, LOC_Os04g45290.2,
LOC_Os05g48320, LOC_Os03g28250, LOC_Os01g66110, LOC_Os07g44480.1, LOC_Os04g47690, LOC_Os02g32250, LOC_Os05g33400, LOC_Os10g32520, LOC_Os06g39708, LOC_Os02g42040, LOC_Os01g28989, LOC_Os09g27030, LOC_Os02g27030, LOC_Os01g12730, LOC_Os07g26000, LOC_Os05g33050, LOC_Os06g50300.2, LOC_Os03g09045, LOC_Os03g16860, LOC_Os05g04510, LOC_Os01g46380, LOC_Os11g39220, LOC_Os05g10620, LOC_Os03g11480, LOC_Os06g22810.1,
LOC_Os04g58280.2, LOC_Os10g35810, LOC_Os12g36670.1, LOC_Os03g02750, LOC_Os06g14324, LOC_Os06g44210, LOC_Os05g01140, LOC_Os08g33100, LOC_Os03g52630, LOC_Os09g26960, LOC_Os07g35690, LOC_Os08g43540.1, LOC_Os09g15560, LOC_Os03g17700, LOC_Os08g10480.1, LOC_Os03g44710, LOC_Os05g37140, LOC_Os01g39000.1, LOC_Os06g04540.2, LOC_Os02g56250, LOC_Os06g50420, LOC_Os03g58880, LOC_Os01g71000, LOC_Os08g06550.3, LOC_Os08g01180,
LOC_Os04g50990.1, LOC_Os03g57660, LOC_Os08g35420, LOC_Os09g38060, LOC_Os06g24190, LOC_Os12g02310, LOC_Os07g12390, LOC_Os02g41860, LOC_Os01g62810, LOC_Os07g08660, LOC_Os01g17190, LOC_Os01g01369.1, LOC_Os03g44820, LOC_Os12g03500, LOC_Os01g05490, LOC_Os04g37920, LOC_Os02g53080, LOC_Os04g34050, LOC_Os09g32976, LOC_Os02g08440, LOC_Os07g17400, LOC_Os01g67880, LOC_Os03g11100, LOC_Os01g68770.2, LOC_Os11g37050,
LOC_Os07g27810, LOC_Os08g38300, LOC_Os02g43670, LOC_Os01g05670.2, LOC_Os03g60100, LOC_Os03g38000, LOC_Os04g26910, LOC_Os11g27540, LOC_Os03g63400.1, LOC_Os03g62750, LOC_Os12g33080, LOC_Os06g07760, LOC_Os12g24020.2, LOC_Os08g41650, LOC_Os04g53240, LOC_Os02g56020, LOC_Os05g30500.2, LOC_Os02g04369, LOC_Os06g05080.1, LOC_Os08g01760, LOC_Os08g42080, LOC_Os03g26460, LOC_Os06g44910, LOC_Os04g51830, LOC_Os05g47890,
LOC_Os03g03390, LOC_Os02g17320, LOC_Os09g21460, LOC_Os02g14430, LOC_Os04g56470, LOC_Os03g20570, LOC_Os09g04790, LOC_Os03g63770, LOC_Os07g42650.1, LOC_Os01g54540, LOC_Os04g50970, LOC_Os02g30280.1, LOC_Os04g54810, LOC_Os03g06850, LOC_Os07g48900, LOC_Os03g63290, LOC_Os03g53800, LOC_Os08g36910, LOC_Os02g05692, LOC_Os06g40170, LOC_Os03g04080, LOC_Os10g39450, LOC_Os09g29200, LOC_Os06g20960, LOC_Os05g46450,
LOC_Os08g35590, LOC_Os10g40830, LOC_Os03g03790, LOC_Os06g13810, LOC_Os06g36770, LOC_Os11g11920, LOC_Os02g37930, LOC_Os02g20850, LOC_Os10g42830, LOC_Os04g56030, LOC_Os04g49370.2, LOC_Os04g31924, LOC_Os01g22870, LOC_Os08g42730, LOC_Os07g32420, LOC_Os07g48810, LOC_Os03g12020, LOC_Os06g05804, LOC_Os09g32500, LOC_Os11g03400.1, LOC_Os10g28200, LOC_Os06g47220, LOC_Os01g06470, LOC_Os01g55940.2, LOC_Os04g42770,
LOC_Os11g40080, LOC_Os04g49510, LOC_Os03g15800, LOC_Os03g52730, LOC_Os01g43740, LOC_Os04g40730, LOC_Os01g46070.1, LOC_Os04g01490, LOC_Os03g11050, LOC_Os10g36500, LOC_Os07g42200, LOC_Os08g01360, LOC_Os03g54910, LOC_Os04g08280, LOC_Os02g57270, LOC_Os02g39790, LOC_Os01g15770, LOC_Os05g12490, LOC_Os11g37960, LOC_Os02g41670, LOC_Os07g06990, LOC_Os01g63810, LOC_Os03g13170.1, LOC_Os03g07290, LOC_Os02g14130.1,
LOC_Os05g19040, LOC_Os02g37490, LOC_Os02g12794, LOC_Os03g18820, LOC_Os11g43890, LOC_Os05g37190, LOC_Os05g30940, LOC_Os01g51290, LOC_Os01g69040, LOC_Os02g16809, LOC_Os09g32330, LOC_Os03g51080.2, LOC_Os06g48600, LOC_Os01g45190, LOC_Os08g44680, LOC_Os11g36340, LOC_Os11g06700, LOC_Os02g10290, LOC_Os03g02260, LOC_Os02g47810, LOC_Os08g42550, LOC_Os07g12510, LOC_Os07g27490, LOC_Os07g08190, LOC_Os12g16720,
LOC_Os12g09280, LOC_Os08g01370, LOC_Os12g08550, LOC_Os02g32469, LOC_Os01g11460, LOC_Os04g52270.1, LOC_Os07g31720.2, LOC_Os01g02880.1, LOC_Os01g10450, LOC_Os06g45670, LOC_Os04g08060.1, LOC_Os05g13970.1, LOC_Os06g05010, LOC_Os01g60410, LOC_Os05g07090.2, LOC_Os03g01960.2, LOC_Os10g05990, LOC_Os08g34210, LOC_Os01g65090, LOC_Os05g06750, LOC_Os01g46080, LOC_Os04g39040, LOC_Os01g21440.1, LOC_Os07g42170, LOC_Os07g38540,
LOC_Os06g16260, LOC_Os05g39320, LOC_Os09g28370, LOC_Os02g55910.1, LOC_Os01g60270, LOC_Os03g40920, LOC_Os01g53680, LOC_Os04g45370, LOC_Os06g48970, LOC_Os03g08500.1, LOC_Os01g46570, LOC_Os08g31950.1, LOC_Os03g25050, LOC_Os05g01994, LOC_Os09g28160, LOC_Os03g08390, LOC_Os03g19200.1, LOC_Os04g52700, LOC_Os02g03860, LOC_Os01g18320, LOC_Os12g01500, LOC_Os07g05480, LOC_Os11g02350, LOC_Os03g11360, LOC_Os07g32800.1,
LOC_Os06g13220, LOC_Os04g12010, LOC_Os02g55880, LOC_Os02g07230, LOC_Os03g55110, LOC_Os06g30750, LOC_Os02g43430, LOC_Os03g11340, LOC_Os07g43470, LOC_Os08g03370, LOC_Os05g23600, LOC_Os02g42660, LOC_Os06g51230, LOC_Os09g15365.1, LOC_Os01g46610, LOC_Os05g41550, LOC_Os03g49180, LOC_Os12g42060, LOC_Os10g41190, LOC_Os02g21890, LOC_Os03g57170, LOC_Os05g48020.1, LOC_Os03g04460, LOC_Os04g55640, LOC_Os01g53280,
LOC_Os09g27830.1, LOC_Os01g54590, LOC_Os11g07120, LOC_Os03g08550, LOC_Os01g66200, LOC_Os03g29250, LOC_Os02g50730, LOC_Os04g32550, LOC_Os09g16330, LOC_Os11g24060.1, LOC_Os08g41710, LOC_Os03g55930, LOC_Os12g05440, LOC_Os08g01910, LOC_Os01g10340, LOC_Os07g34020, LOC_Os08g04090, LOC_Os08g10608, LOC_Os01g52490, LOC_Os02g26794, LOC_Os06g07969, LOC_Os02g13330, LOC_Os01g10830, LOC_Os02g42320, LOC_Os06g03580,
LOC_Os05g12670, LOC_Os03g48930.1, LOC_Os02g55890, LOC_Os02g44470.1, LOC_Os09g36630, LOC_Os05g40770, LOC_Os03g07380, LOC_Os07g07040.1, LOC_Os01g15029.1, LOC_Os10g27174.1, LOC_Os07g37750, LOC_Os07g01890, LOC_Os03g54063, LOC_Os04g58280, LOC_Os09g26800, LOC_Os11g07100, LOC_Os02g10500, LOC_Os04g44510, LOC_Os05g50100, LOC_Os07g35680, LOC_Os06g09600, LOC_Os03g63140, LOC_Os07g44070, LOC_Os01g54350.1, LOC_Os01g40760,
LOC_Os09g38750, LOC_Os03g17690, LOC_Os02g02480, LOC_Os01g64110, LOC_Os06g04130, LOC_Os03g24220, LOC_Os03g07170, LOC_Os09g38030, LOC_Os04g40950.1, LOC_Os10g37830, LOC_Os02g57540, LOC_Os12g01680, LOC_Os02g52550, LOC_Os02g55590, LOC_Os03g56000, LOC_Os04g24520, LOC_Os11g06780, LOC_Os01g65760, LOC_Os03g05710, LOC_Os03g14300.1, LOC_Os02g48840, LOC_Os07g29224, LOC_Os01g05250, LOC_Os07g46555, LOC_Os05g09000,
LOC_Os11g02369, LOC_Os10g14194.2, LOC_Os01g14670, LOC_Os03g14290, LOC_Os09g35680, LOC_Os12g38930, LOC_Os11g06740, LOC_Os06g12250, LOC_Os03g08280, LOC_Os03g42320, LOC_Os07g40130, LOC_Os05g37460, LOC_Os08g09690, LOC_Os11g48040.1, LOC_Os01g64870, LOC_Os02g50710, LOC_Os01g66120, LOC_Os06g06820, LOC_Os12g14080, LOC_Os02g21240, LOC_Os12g37390, LOC_Os02g08100, LOC_Os05g05500, LOC_Os03g53900, LOC_Os03g06090,
LOC_Os12g08760, LOC_Os12g13590, LOC_Os08g32850, LOC_Os03g05740, LOC_Os09g31000, LOC_Os03g10870, LOC_Os02g14059, LOC_Os12g10650, LOC_Os01g08960, LOC_Os10g07080, LOC_Os03g53190, LOC_Os02g16500.1, LOC_Os01g60800, LOC_Os08g38880, LOC_Os02g04450, LOC_Os03g07990, LOC_Os02g08010, LOC_Os03g20720, LOC_Os12g29740, LOC_Os06g43850, LOC_Os08g43320, LOC_Os09g12570, LOC_Os02g13660, LOC_Os03g59440.2, LOC_Os12g23200,
LOC_Os04g17479, LOC_Os08g01350, LOC_Os02g21300, LOC_Os07g47700, LOC_Os12g06850, LOC_Os01g13540, LOC_Os01g16190, LOC_Os08g32130, LOC_Os11g04880, LOC_Os01g24710.2, LOC_Os04g52050, LOC_Os12g19030, LOC_Os08g08230, LOC_Os12g37710, LOC_Os01g51980, LOC_Os07g49150, LOC_Os01g48690, LOC_Os08g33920, LOC_Os03g58470, LOC_Os07g10460, LOC_Os09g38070, LOC_Os02g03040, LOC_Os03g22460, LOC_Os08g43640, LOC_Os07g44790,
LOC_Os02g57430, LOC_Os11g41140, LOC_Os02g31030, LOC_Os01g70790, LOC_Os12g32284, LOC_Os08g01150, LOC_Os01g13200, LOC_Os03g58480, LOC_Os05g50810, LOC_Os01g59060, LOC_Os03g14610, LOC_Os04g32660.1, LOC_Os07g42395, LOC_Os11g39430, LOC_Os03g24450, LOC_Os08g17650, LOC_Os05g49410, LOC_Os08g42640, LOC_Os01g11120, LOC_Os08g10480, LOC_Os03g59450, LOC_Os03g03450, LOC_Os06g13100, LOC_Os11g06890, LOC_Os06g05000,
LOC_Os07g07080, LOC_Os12g09640, LOC_Os11g35020, LOC_Os05g37690.1, LOC_Os06g11260, LOC_Os03g18720, LOC_Os12g08730, LOC_Os01g10640, LOC_Os05g38330, LOC_Os10g37240.1, LOC_Os06g37180, LOC_Os03g61470.2, LOC_Os11g38010, LOC_Os05g01262, LOC_Os03g58050.1, LOC_Os07g01600, LOC_Os02g09590, LOC_Os03g32270, LOC_Os02g27760, LOC_Os05g28480, LOC_Os02g48010, LOC_Os05g51640, LOC_Os06g45280, LOC_Os08g06360, LOC_Os01g61230,
LOC_Os01g45200, LOC_Os02g17460, LOC_Os01g28960, LOC_Os10g42190, LOC_Os02g02340, LOC_Os06g10520.1, LOC_Os07g22510, LOC_Os03g03360, LOC_Os01g48130, LOC_Os01g58130, LOC_Os08g24434.1, LOC_Os06g36400, LOC_Os05g02130, LOC_Os06g47860, LOC_Os09g21770, LOC_Os02g55640, LOC_Os04g28390, LOC_Os12g07550, LOC_Os05g43640, LOC_Os03g48950, LOC_Os03g49440, LOC_Os12g05040, LOC_Os12g19381, LOC_Os02g13965, LOC_Os08g04420,
LOC_Os03g39710, LOC_Os02g33710, LOC_Os08g40910, LOC_Os11g04990, LOC_Os03g12200, LOC_Os07g37400, LOC_Os02g40700, LOC_Os05g49050, LOC_Os05g45880, LOC_Os03g22720, LOC_Os08g28230, LOC_Os05g34720, LOC_Os12g28590, LOC_Os07g35790, LOC_Os02g37420.1, LOC_Os06g46600, LOC_Os09g39230, LOC_Os07g31194, LOC_Os10g19970, LOC_Os07g18750, LOC_Os12g07010, LOC_Os03g16980, LOC_Os08g03350, LOC_Os05g29790, LOC_Os03g50030,
LOC_Os03g04490, LOC_Os01g54810, LOC_Os06g48000.1, LOC_Os07g06850.1, LOC_Os04g45470, LOC_Os03g53360, LOC_Os12g10784, LOC_Os09g33520, LOC_Os07g36820, LOC_Os03g23950, LOC_Os03g11980, LOC_Os04g49360, LOC_Os04g48130.1, LOC_Os04g32270, LOC_Os01g49490, LOC_Os10g25130.1, LOC_Os01g27750, LOC_Os02g09380, LOC_Os09g33630, LOC_Os04g22390, LOC_Os01g14420, LOC_Os06g32990, LOC_Os03g27360, LOC_Os05g46240, LOC_Os08g29669,
LOC_Os11g20790.1, LOC_Os03g61930.1, LOC_Os07g39900, LOC_Os09g26870, LOC_Os01g58049, LOC_Os07g39280.1, LOC_Os01g13210.1, LOC_Os03g47970, LOC_Os05g32310, LOC_Os03g54200, LOC_Os01g60600, LOC_Os03g56380, LOC_Os07g47670, LOC_Os04g47680, LOC_Os09g32274, LOC_Os09g25070.1, LOC_Os02g20560, LOC_Os03g02040, LOC_Os12g32230, LOC_Os09g35030, LOC_Os03g52780, LOC_Os01g73040, LOC_Os04g52760, LOC_Os02g06520, LOC_Os06g49530,
LOC_Os05g32140, LOC_Os07g01410.1, LOC_Os07g45090.1, LOC_Os07g10150, LOC_Os03g60620.1, LOC_Os03g27290, LOC_Os07g05580, LOC_Os05g44970.1, LOC_Os12g44310, LOC_Os01g16714, LOC_Os09g38400, LOC_Os05g22970, LOC_Os02g41630, LOC_Os07g39710, LOC_Os03g29770, LOC_Os01g69100, LOC_Os09g31466, LOC_Os01g68589, LOC_Os01g15610.2, LOC_Os02g43040, LOC_Os05g23530, LOC_Os11g47760, LOC_Os02g19924, LOC_Os05g05560, LOC_Os01g42010,
LOC_Os01g64262, LOC_Os09g31260.1, LOC_Os03g02380, LOC_Os07g41370, LOC_Os02g03270, LOC_Os03g15380, LOC_Os04g50204.1, LOC_Os03g51650.2, LOC_Os02g30050.1, LOC_Os03g08310, LOC_Os06g04390, LOC_Os01g14440, LOC_Os03g22370, LOC_Os12g32250, LOC_Os04g51270, LOC_Os03g17570, LOC_Os05g41180, LOC_Os06g45440, LOC_Os08g10290, LOC_Os08g41300.1, LOC_Os08g39560, LOC_Os02g29480, LOC_Os03g63400, LOC_Os04g36319.1, LOC_Os11g04210,
LOC_Os02g45180, LOC_Os06g36160, LOC_Os05g37780, LOC_Os10g36870, LOC_Os03g56330, LOC_Os12g06030, LOC_Os02g34650.2, LOC_Os09g33950, LOC_Os05g49030.1, LOC_Os05g04170, LOC_Os03g06840, LOC_Os07g30220, LOC_Os03g06240, LOC_Os01g13720, LOC_Os07g41340.3, LOC_Os02g56480, LOC_Os09g11250, LOC_Os03g11290, LOC_Os03g38170, LOC_Os08g44560, LOC_Os01g13030, LOC_Os11g38160, LOC_Os04g36859, LOC_Os01g66300, LOC_Os06g36380,
LOC_Os04g45610, LOC_Os09g32670, LOC_Os03g52690, LOC_Os01g36070, LOC_Os06g40150, LOC_Os01g48790.1, LOC_Os07g14270, LOC_Os08g43400, LOC_Os05g26890, LOC_Os03g19270, LOC_Os03g13200, LOC_Os06g43990, LOC_Os11g05050, LOC_Os05g09500, LOC_Os09g33810, LOC_Os06g40490, LOC_Os02g51410, LOC_Os01g72530, LOC_Os05g44290, LOC_Os08g33370, LOC_Os05g33600, LOC_Os05g28520, LOC_Os10g26850, LOC_Os01g67950.1, LOC_Os01g22090,
LOC_Os03g12890, LOC_Os07g46510.1, LOC_Os08g43980.1, LOC_Os09g09520, LOC_Os05g39990, LOC_Os03g04750, LOC_Os09g29660.2, LOC_Os11g42989, LOC_Os03g43684, LOC_Os01g71280, LOC_Os08g04270, LOC_Os07g13969, LOC_Os07g18930, LOC_Os04g54390, LOC_Os06g49780, LOC_Os04g44610, LOC_Os03g19310, LOC_Os06g16919, LOC_Os01g68710, LOC_Os09g30490, LOC_Os01g61080, LOC_Os12g31780.1, LOC_Os03g12620, LOC_Os02g20860, LOC_Os01g66170,
LOC_Os04g38390, LOC_Os12g32620.1, LOC_Os03g50980, LOC_Os10g38820, LOC_Os05g48750, LOC_Os06g04800, LOC_Os01g19450, LOC_Os04g58880, LOC_Os03g03020, LOC_Os03g60530, LOC_Os12g07220, LOC_Os02g52480, LOC_Os05g45100, LOC_Os08g44270, LOC_Os08g41680, LOC_Os01g21960, LOC_Os04g35090.1, LOC_Os02g50690, LOC_Os02g42374, LOC_Os01g18970.1, LOC_Os08g16830, LOC_Os10g39820, LOC_Os01g38120, LOC_Os03g08630, LOC_Os02g03575,
LOC_Os10g39920, LOC_Os03g20010, LOC_Os08g28710, LOC_Os06g13080, LOC_Os07g06750, LOC_Os03g19500, LOC_Os05g13330, LOC_Os02g42890.2, LOC_Os01g55730, LOC_Os03g39820, LOC_Os05g46620, LOC_Os11g34940, LOC_Os01g07400, LOC_Os04g49954, LOC_Os07g33110, LOC_Os07g38260, LOC_Os10g42620, LOC_Os06g45090, LOC_Os12g43300, LOC_Os01g19020.2, LOC_Os01g33050, LOC_Os05g24650, LOC_Os03g57290, LOC_Os02g37540, LOC_Os02g48110,
LOC_Os11g48040, LOC_Os10g33350, LOC_Os02g30210, LOC_Os10g33140, LOC_Os07g28644, LOC_Os01g56880, LOC_Os10g42420, LOC_Os09g35630, LOC_Os02g07060, LOC_Os12g37550, LOC_Os03g61990, LOC_Os02g56550, LOC_Os12g41715, LOC_Os06g10170, LOC_Os01g09120, LOC_Os10g33920, LOC_Os05g13370, LOC_Os01g64930, LOC_Os02g57250, LOC_Os09g32010, LOC_Os07g41070, LOC_Os12g42200.2, LOC_Os04g58320, LOC_Os02g53750, LOC_Os10g42250,
LOC_Os04g25380, LOC_Os02g40860, LOC_Os01g14790, LOC_Os03g63370, LOC_Os09g28060, LOC_Os03g04870, LOC_Os10g41510, LOC_Os12g04510, LOC_Os01g14660.1, LOC_Os03g19250, LOC_Os03g40310, LOC_Os05g41990, LOC_Os05g24780, LOC_Os03g63200, LOC_Os12g07030, LOC_Os01g37350, LOC_Os10g38580, LOC_Os03g21830, LOC_Os11g18947, LOC_Os07g37350, LOC_Os07g44780.2, LOC_Os09g19952, LOC_Os03g46490, LOC_Os10g25770, LOC_Os07g32390,
LOC_Os01g38480, LOC_Os09g34340, LOC_Os01g65690, LOC_Os03g24380, LOC_Os09g38530.1, LOC_Os04g58890, LOC_Os03g48480, LOC_Os05g47870, LOC_Os02g43280, LOC_Os03g08440, LOC_Os05g33360.1, LOC_Os03g45930, LOC_Os06g02370, LOC_Os05g03480, LOC_Os06g04280, LOC_Os10g38670.1, LOC_Os09g25490, LOC_Os02g44220, LOC_Os10g26140, LOC_Os05g43360, LOC_Os04g40980, LOC_Os12g07140, LOC_Os01g01302, LOC_Os05g40630, LOC_Os11g32160,
LOC_Os06g15390, LOC_Os03g22820, LOC_Os02g52850, LOC_Os08g06110, LOC_Os06g09630, LOC_Os06g06180, LOC_Os03g06705, LOC_Os04g16450, LOC_Os08g17680, LOC_Os06g50900, LOC_Os08g40230, LOC_Os03g19380, LOC_Os06g08080.1, LOC_Os01g57420, LOC_Os11g02379, LOC_Os05g48260, LOC_Os05g02450, LOC_Os11g01610, LOC_Os02g18410, LOC_Os03g57880, LOC_Os12g17310, LOC_Os06g10810, LOC_Os01g50934, LOC_Os02g50230, LOC_Os03g22730,
LOC_Os03g59370, LOC_Os09g32080, LOC_Os05g45010, LOC_Os10g06580, LOC_Os06g04270, LOC_Os07g31840, LOC_Os01g50820, LOC_Os07g49520, LOC_Os03g10300, LOC_Os11g26860, LOC_Os09g32430, LOC_Os07g44710, LOC_Os12g42230, LOC_Os03g50520, LOC_Os11g25454, LOC_Os12g44060, LOC_Os10g08840, LOC_Os10g21930, LOC_Os06g40120, LOC_Os05g06700, LOC_Os05g41900, LOC_Os07g47110, LOC_Os03g07370, LOC_Os03g10510.2, LOC_Os11g07670,
LOC_Os01g62950.1, LOC_Os05g06290, LOC_Os03g47530, LOC_Os02g52860, LOC_Os08g42440, LOC_Os05g34540, LOC_Os02g55090, LOC_Os01g56130.1, LOC_Os07g46910, LOC_Os01g07020, LOC_Os05g40890, LOC_Os02g07980, LOC_Os05g41440, LOC_Os05g41930, LOC_Os03g58970, LOC_Os10g38740, LOC_Os10g28200.2, LOC_Os01g64700, LOC_Os01g54515, LOC_Os05g50610, LOC_Os11g13890, LOC_Os06g12260, LOC_Os05g32110, LOC_Os03g14880.2, LOC_Os11g10050,
LOC_Os02g21920, LOC_Os01g71210, LOC_Os09g36770, LOC_Os10g14011, LOC_Os04g32650, LOC_Os08g14860, LOC_Os08g42040, LOC_Os07g10610, LOC_Os10g30750, LOC_Os03g57200, LOC_Os06g42680, LOC_Os01g27720, LOC_Os09g39410, LOC_Os01g14690.1, LOC_Os01g40260, LOC_Os08g37760, LOC_Os06g01390, LOC_Os05g06460, LOC_Os01g47400, LOC_Os04g49550, LOC_Os02g36890, LOC_Os03g14180, LOC_Os01g64520.1, LOC_Os01g45250, LOC_Os06g46799,
LOC_Os01g49900, LOC_Os10g36950, LOC_Os01g19820, LOC_Os04g38450, LOC_Os03g55420, LOC_Os01g55190, LOC_Os12g25090, LOC_Os04g46980, LOC_Os10g32680, LOC_Os04g52340, LOC_Os12g44000, LOC_Os03g19452.1, LOC_Os04g45510, LOC_Os12g32180, LOC_Os01g70140, LOC_Os03g61630, LOC_Os09g34960, LOC_Os03g20290, LOC_Os09g23650, LOC_Os07g39620, LOC_Os10g35294.1, LOC_Os05g51130, LOC_Os05g43040, LOC_Os07g12890, LOC_Os03g17600,
LOC_Os06g28524, LOC_Os01g09890, LOC_Os01g43250, LOC_Os03g63390, LOC_Os02g54470.1, LOC_Os05g18660, LOC_Os02g05450, LOC_Os08g45180, LOC_Os09g04050, LOC_Os09g12230.1, LOC_Os08g43210, LOC_Os05g40820.1, LOC_Os07g28400, LOC_Os01g54340, LOC_Os07g32800, LOC_Os03g57050, LOC_Os06g29810, LOC_Os01g51380, LOC_Os01g54370, LOC_Os01g11900, LOC_Os07g01910.1, LOC_Os07g14514, LOC_Os03g58040, LOC_Os01g46580, LOC_Os02g10290.1,
LOC_Os01g12080, LOC_Os07g43290, LOC_Os06g13060, LOC_Os05g11900, LOC_Os10g25570, LOC_Os02g34580, LOC_Os01g61580, LOC_Os02g52590.1, LOC_Os02g06290.1, LOC_Os05g08554, LOC_Os01g53160, LOC_Os08g12850, LOC_Os12g41250, LOC_Os10g35840, LOC_Os10g20830, LOC_Os12g38150, LOC_Os01g60660, LOC_Os02g44690, LOC_Os02g45930, LOC_Os02g02730, LOC_Os05g14240, LOC_Os02g46440, LOC_Os11g10290, LOC_Os01g45700, LOC_Os07g06840,
LOC_Os02g13380, LOC_Os06g50940, LOC_Os04g46290, LOC_Os12g04440, LOC_Os01g62080, LOC_Os05g34480, LOC_Os05g46580, LOC_Os04g57160, LOC_Os10g15390, LOC_Os08g43470, LOC_Os02g50240, LOC_Os09g26170, LOC_Os01g43420, LOC_Os08g40420, LOC_Os02g40080, LOC_Os01g51410, LOC_Os05g16630, LOC_Os03g13540, LOC_Os02g10510, LOC_Os03g09250, LOC_Os01g06740, LOC_Os01g05510, LOC_Os05g19370, LOC_Os05g41010, LOC_Os04g38870,
LOC_Os05g38770, LOC_Os12g43350, LOC_Os02g54470, LOC_Os01g44120, LOC_Os09g04710, LOC_Os01g56310, LOC_Os09g20024, LOC_Os02g35490, LOC_Os05g33210, LOC_Os01g11414, LOC_Os06g48630, LOC_Os03g41612, LOC_Os01g73980, LOC_Os03g40194.1, LOC_Os01g13700, LOC_Os10g23204, LOC_Os04g36040, LOC_Os03g30200, LOC_Os10g39790, LOC_Os02g46030, LOC_Os03g60840, LOC_Os09g10780, LOC_Os02g01340, LOC_Os02g32110.1, LOC_Os02g55430,
LOC_Os01g48750.1, LOC_Os08g19670, LOC_Os02g32120, LOC_Os09g20640, LOC_Os04g47520, LOC_Os04g58860, LOC_Os07g47780, LOC_Os11g30290, LOC_Os02g34860, LOC_Os05g13810, LOC_Os04g01590, LOC_Os11g06930, LOC_Os03g21270, LOC_Os05g39720, LOC_Os12g25660, LOC_Os11g04670, LOC_Os01g60860.1, LOC_Os05g08414, LOC_Os02g03010, LOC_Os05g36260, LOC_Os07g11290, LOC_Os06g49980, LOC_Os11g05730, LOC_Os12g39310, LOC_Os02g26700,
LOC_Os02g42310, LOC_Os04g56670, LOC_Os06g05670, LOC_Os06g03486, LOC_Os06g04910, LOC_Os10g40360, LOC_Os10g33630.1, LOC_Os11g24560, LOC_Os09g18450.2, LOC_Os03g48110, LOC_Os02g22650, LOC_Os05g39960.1, LOC_Os08g01514, LOC_Os04g42340, LOC_Os04g39440, LOC_Os08g45220, LOC_Os02g48980.1, LOC_Os05g27730, LOC_Os01g53880, LOC_Os01g39000, LOC_Os01g33020, LOC_Os02g43850.2, LOC_Os11g37970, LOC_Os07g16950, LOC_Os03g59580

Cell type: root hair cell, root epidermis
Plant Ontology: PO:0000256
